cis-regulatory region sequence-specific DNA binding (GO:0000987)
Gallus gallus, miEAA, GO Annotations indirect mature

microRNAs (1):
gga-miR-221-3p
